Organism: Homo sapiens
Source: Enrichr library ARCHS4 IDG Coexp
Set type: genes whose expression correlates most with the named gene across public RNA-seq samples
Resource: http://amp.pharm.mssm.edu/archs4

Genes (299):
A4GNT AASS ABCC8 ABHD12B AC023271.1 ACLY ACVR2B ACYP2 ADAMTS19 ADCYAP1 ADGRL2 ADNP2 AIF1L AKIRIN1 ANAPC1 ANKRD18CP ANOS1 APELA ARMCX2 ARPP19 BAG4 BCAT1 BEND3 BMPR1A BRAFP1
BTBD3 BUB1B C13orf42 C18orf54 C1orf94 C8orf88 CACHD1 CBS CBX2 CD24 CDC25A CDC6 CDC7 CDYL CEBPZ CECR2 CENPU CFAP95 CGNL1 CHST4 CIMAP2 CKS1B CLDN6 CMTM4 CNIH4
CNMD COMMD10 CRIPTO CSE1L CTAGE14P CTBP2 CXXC4 CYCSP35 CYP2S1 CYP2U1 DDX18 DEPDC1B DESI2 DHFR DHX33 DNAJC10 DNMT3B DPPA4 DSG2 EEF1E1 EIF4E1B ENPP5 EPB41L5 EPHA1 EPHX3
ERO1B ERVMER34-1 ESCO1 ESF1 ESRP1 EXOSC6 F11 F11R FAAH2 FAM133A FAM169A FAM174B FGFR1 FHIP1A FOXD3 FOXH1 FRAS1 FXYD2 FZD7 G2E3 G3BP1 G3BP2 G6PC2 GABRB3 GAD2
GINS1 GJA1 GLB1L3 GPC4 GPR176 GTF3C4 GULP1 HADH HEATR1 HELLS HEPACAM2 HES3 HHLA1 HOOK1 HSD17B4 HSPD1 HSPE1 HTR7 IAPP IARS1 ICA1 IGF1R IGF2BP1 IGF2BP3 INS
INS-IGF2 IPO5 IPO7 JADE1 JARID2 JPT2 KNOP1 KPNB1 L1TD1 LARGE2 LARP1 LARP7 LARS1 LGR4 LIN28A LIN54 LINC00680 LOC102724560 LRRK1 LRRN1 LSM3 MAFA MALSU1 MAP7 MGST1
MSH2 MSH6 MT-CO2 MTA3 MYH10 NALF2 NANOG NASP NDC1 NECTIN3 NFE2L3 NKX1-2 NLGN4X NLN NOP10 NPM1 NPTX2 NSD1 NUCKS1 NUFIP2 NUP205 OGDHL OR7E148P ORC1 PAICS
PALS2 PARP1 PAWR PCSK1 PDX1 PFKFB2 PGBD3 PHC1 PHC1P1 PHGDH PIK3C2A PLCXD3 PODXL POLR3G POU5F1 POU5F1B PPAT PPM1B PRDM14 PRDX1 PRKDC PSIP1 PTAR1 PTMA QSER1
RAD54B RAN RANBP2 RBPMS RBPMS2 RCC1 RCC2 RCOR2 RIF1 ROR1 RP1-102G20.4 RP11-170N16.2 RP11-240B13.2 RP11-486M3.3 RP11-51L5.7 RP11-520B13.8 RP11-701H24.9 RP11-740N7.4 RP4-613B23.5 RPL39L RRAS2 RRM2B SALL2 SALL4 SCG3
SCGN SEMA6A SEPHS1 SERBP1 SFRP1 SFRP2 SGIP1 SHISAL2B SINHCAF SLC16A1 SLC30A6 SLC30A8 SLC39A10 SLC39A14 SLC7A3 SLC7A8 SLIRP SMAD4 SMARCC1 SMC3 SMPDL3B SNRPF SNRPG SNRPN SSB
ST13 ST8SIA3 STK26 STXBP5L SUMO1 SUPT16H SYT6 TARS1 TCF7L1 TCOF1 TDRP TEAD2 TENT5B TERF1 TJP1 TMEM132B TMEM215 TOM1L1 TRIM24 TRMT11 TSPYL1 TTK TUNAR UCN3 UGP2
USO1 USP44 USP9X VASH2 VRTN WDHD1 WWC2 XPO1 XRCC5 ZFP42 ZIC3 ZIC5 ZMYND8 ZNF322 ZNF398 ZNF462 ZNF483 ZNF587B ZNF649 ZNF680 ZNF732 ZNF962P ZSCAN10 ZXDB

Set: KCNG3 IDG ionchannel ARCHS4 coexpression
